metal resistance: decreased (sodium)
Candida albicans SC5314, Candida Genome Database phenotype annotations

Parent terms: is a metal resistance: decreased

Genes whose perturbation gives this phenotype (1):
- PTC4 (type 2C protein phosphatase): null, homozygous diploid, classical genetics PMID:20014041
